Disease: Congenital porencephaly
Species: Homo sapiens
Database: DisGeNET, all sources
UMLS: C0302892
Class: Congenital Abnormality

Score 0.3 or more (2):
COL4A1, COL4A2

Score below 0.1, mostly text-mined (7):
AR, F5, LPA, TUBA1A, TP63, COLGALT1, IS1
